Organism: Homo sapiens
Source: TFLink, small- and large-scale evidence (part 2 of 3)

Targets, continued:
GNPNAT1, GNPTAB, GNPTG, GNS, GOLGA1, GOLGA2, GOLGA3, GOLGA4, GOLGA5, GOLGA7, GOLM1, GOLM2, GOLPH3, GOLPH3L, GOLT1A, GON4L, GON7, GOPC, GORAB, GORASP2, GOSR1, GOSR2, GOT1L1, GOT2, GP1BB,
GP6, GPA33, GPAA1, GPALPP1, GPATCH1, GPATCH11, GPATCH2L, GPATCH3, GPATCH4, GPATCH8, GPBP1, GPBP1L1, GPC2, GPC6, GPCPD1, GPD1, GPD2, GPI, GPKOW, GPLD1, GPM6A, GPM6B, GPN2, GPN3, GPNMB,
GPR107, GPR108, GPR132, GPR137, GPR137C, GPR143, GPR146, GPR155, GPR15LG, GPR160, GPR161, GPR162, GPR18, GPR183, GPR19, GPR21, GPR3, GPR32, GPR34, GPR35, GPR37L1, GPR78, GPR85, GPR87, GPRC5A,
GPRC5B, GPRC5C, GPSM3, GPT2, GPX1, GPX4, GRAMD1A, GRAMD2A, GRAP2, GRB2, GRB7, GREB1, GREB1L, GREM2, GRHL1, GRHPR, GRID2, GRID2IP, GRIFIN, GRIK4, GRIK5, GRIN3B, GRIP1, GRIP2, GRIPAP1,
GRK4, GRK5, GRK7, GRM1, GRM4, GRN, GRPEL2, GRPR, GRSF1, GRXCR2, GSAP, GSDMB, GSDMD, GSK3A, GSK3B, GSKIP, GSPT1, GSR, GSS, GSTA4, GSTCD, GSTK1, GSTO1, GSTZ1, GTF2A1,
GTF2A2, GTF2B, GTF2E1, GTF2F1, GTF2F2, GTF2H1, GTF2H3, GTF2H4, GTF2H5, GTF2I, GTF3A, GTF3C1, GTF3C2, GTF3C3, GTF3C4, GTPBP1, GTPBP10, GTPBP2, GTPBP3, GTPBP6, GTSE1, GTSF1, GUCA1B, GUCD1, GUCY1A1,
GUF1, GUK1, GUSB, GVQW3, GXYLT1, GXYLT2, GYPC, GYS1, GZF1, H1-0, H1-10, H1-2, H1-4, H2AC11, H2AC20, H2AC21, H2AC25, H2AC4, H2AC6, H2AX, H2BC11, H2BC12, H2BC14, H2BC17, H2BC21,
H2BC26, H2BC4, H2BC5, H3-3A, H3-5, H3C1, H4C1, H6PD, HAAO, HABP4, HACD1, HACD2, HACL1, HADH, HADHA, HAGH, HAL, HAO1, HAP1, HAPSTR1, HARBI1, HARS1, HARS2, HAS3, HASPIN,
HAUS1, HAUS2, HAUS4, HAUS5, HAUS6, HAUS8, HAVCR2, HAX1, HBA1, HBD, HBEGF, HBP1, HBQ1, HBS1L, HBZ, HCAR2, HCAR3, HCFC1R1, HCFC2, HCN2, HCN3, HCRT, HCRTR2, HCST, HDAC1,
HDAC3, HDAC4, HDAC5, HDAC6, HDAC8, HDC, HDGF, HDGFL2, HDGFL3, HDHD2, HDHD3, HDIP1, HDLBP, HEATR1, HEATR4, HEATR5A, HEATR5B, HEATR6, HEBP2, HECA, HECTD1, HECTD3, HECTD4, HECW1, HELB,
HELLS, HELQ, HELZ, HELZ2, HEMK1, HEMK2, HERC1, HERC2, HERC4, HERC6, HERPUD1, HERPUD2, HES1, HES4, HES7, HEXB, HEXD, HEXIM1, HEXIM2, HEY1, HEYL, HFE, HFM1, HGF, HGFAC,
HGS, HHAT, HHEX, HHIP, HHIPL2, HIBADH, HIBCH, HIF1A, HIF1AN, HIGD1A, HIGD2A, HIGD2B, HIKESHI, HILPDA, HINFP, HINT1, HINT2, HINT3, HIP1, HIP1R, HIPK1, HIRA, HIRIP3, HIVEP1, HIVEP3,
HJURP, HJV, HK1, HLA-DMA, HLA-DQA1, HLA-F, HLCS, HLF, HLTF, HLX, HM13, HMBOX1, HMBS, HMCN2, HMG20A, HMG20B, HMGA1, HMGA2, HMGB1, HMGB2, HMGCL, HMGCR, HMGCS1, HMGN1, HMGN2,
HMGN3, HMGN4, HMGN5, HMGXB3, HMGXB4, HMOX1, HMOX2, HMSD, HMX3, HNF1A, HNF4A, HNMT, HNRNPA0, HNRNPA1, HNRNPA1L2, HNRNPA3, HNRNPAB, HNRNPC, HNRNPD, HNRNPDL, HNRNPF, HNRNPH1, HNRNPH3, HNRNPK, HNRNPL,
HNRNPLL, HNRNPM, HNRNPR, HNRNPU, HNRNPUL1, HNRNPUL2, HNRNPUL2-BSCL2, HOGA1, HOMER1, HOMER2, HOMEZ, HOOK2, HOOK3, HORMAD1, HOXA10, HOXA11, HOXA13, HOXA3, HOXB2, HOXB3, HOXB4, HOXB5, HOXB7, HOXB8, HOXB9,
HOXC10, HOXC4, HOXC5, HOXC6, HOXC9, HOXD11, HOXD12, HP1BP3, HPCAL1, HPGD, HPR, HPS4, HPS5, HPS6, HPSE2, HPX, HRH1, HRK, HROB, HS1BP3, HS2ST1, HS3ST1, HS3ST2, HS6ST1, HSCB,
HSD11B1L, HSD17B11, HSD17B12, HSD17B13, HSD17B14, HSD17B2, HSD17B3, HSD17B4, HSD17B6, HSD17B8, HSD3B7, HSDL1, HSDL2, HSF2BP, HSH2D, HSP90AA1, HSP90AB1, HSP90B1, HSPA1A, HSPA1B, HSPA2, HSPA4, HSPA4L, HSPA5, HSPA6,
HSPA9, HSPB6, HSPB9, HSPD1, HSPE1, HSPE1-MOB4, HSPG2, HSPH1, HTD2, HTR1E, HTR3A, HTR3B, HTR5A, HTT, HUS1, HUWE1, HVCN1, HYAL2, HYCC1, HYCC2, HYKK, HYLS1, HYOU1, IAH1, IARS1,
IARS2, IBA57, IBTK, ICAM1, ICAM2, ICAM3, ICAM4, ICAM5, ICE1, ICE2, ICMT, ID1, ID2, ID3, IDE, IDH1, IDH2, IDH3A, IDH3B, IDH3G, IDI1, IDNK, IDO1, IER2, IER3,
IER3IP1, IER5, IFFO1, IFI27L1, IFI27L2, IFI30, IFI35, IFI44L, IFI6, IFIT3, IFIT5, IFITM1, IFNAR1, IFNAR2, IFNGR1, IFNGR2, IFNK, IFNLR1, IFRD2, IFT140, IFT172, IFT20, IFT25, IFT38, IFT46,
IFT52, IFT54, IFT56, IFT70A, IFT70B, IFT80, IFT81, IFT88, IFTAP, IGBP1, IGDCC3, IGF1, IGF1R, IGF2, IGF2BP1, IGF2BP2, IGF2BP3, IGF2R, IGFL4, IGFLR1, IGHMBP2, IGHV4-30-2, IGKV3D-7, IGLV1-47, IGLV2-33,
IGLV3-10, IGLV3-32, IGLV5-37, IGLV6-57, IGSF23, IK, IKBIP, IKBKB, IKBKG, IKZF3, IKZF4, IKZF5, IL10, IL10RA, IL10RB, IL11RA, IL12RB1, IL12RB2, IL13RA1, IL13RA2, IL17C, IL17RA, IL17RD, IL17RE, IL18R1,
IL1R1, IL1R2, IL1RAP, IL1RAPL2, IL1RN, IL21R, IL23A, IL23R, IL27, IL27RA, IL2RA, IL32, IL33R, IL34, IL3RA, IL4, IL40, IL4I1, IL4R, IL5, IL5RA, IL6, IL6ST, IL7R, IL9,
ILF2, ILF3, ILK, ILKAP, ILRUN, IMMP1L, IMMP2L, IMMT, IMP3, IMPA2, IMPDH2, INAFM1, INAFM2, INAVA, INCA1, INCENP, ING1, ING2, ING3, ING4, ING5, INHA, INHBE, INIP, INKA1,
INKA2, INO80, INO80B, INO80B-WBP1, INO80C, INO80D, INO80E, INPP1, INPP4A, INPP5B, INPP5D, INPP5F, INPP5K, INPPL1, INSIG2, INSL3, INSL6, INSR, INTS1, INTS11, INTS12, INTS13, INTS14, INTS15, INTS2,
INTS3, INTS4, INTS5, INTS6, INTS7, INTS8, INTS9, INTU, INVS, IP6K1, IP6K2, IPCEF1, IPMK, IPO11, IPO13, IPO4, IPO5, IPO7, IPO8, IPO9, IPPK, IQANK1, IQCC, IQCE, IQCF6,
IQCH, IQCK, IQCN, IQGAP1, IQGAP2, IQGAP3, IQUB, IRAG2, IRAK1, IRAK1BP1, IRAK2, IRAK4, IREB2, IRF2BP1, IRF2BP2, IRF2BPL, IRF3, IRF5, IRF6, IRF7, IRF9, IRGC, IRGQ, IRS1, ISCA1,
ISG15, ISG20L2, ISL2, ISLR, ISM2, ISOC2, IST1, ISY1, ISYNA1, ITCH, ITFG1, ITFG2, ITGA1, ITGA10, ITGA11, ITGA5, ITGA6, ITGA7, ITGA8, ITGAD, ITGAE, ITGAL, ITGAM, ITGAV, ITGB1BP1,
ITGB2, ITGB3, ITGB3BP, ITGB5, ITGB8, ITGBL1, ITIH2, ITK, ITLN2, ITM2B, ITPA, ITPKB, ITPKC, ITPR1, ITPR2, ITPR3, ITPRIP, ITPRIPL2, ITSN1, ITSN2, IVD, IVNS1ABP, IWS1, IZUMO2, IZUMO4,
JADE1, JADE2, JAG1, JAGN1, JAK1, JAKMIP2, JAM2, JARID2, JHY, JKAMP, JMJD1C, JMJD4, JMJD6, JMJD8, JMY, JOSD1, JPT1, JSRP1, JUN, JUNB, JUND, JUP, KAAG1, KALRN, KANK1,
KANK2, KANK3, KANK4, KANSL1, KANSL1L, KANSL2, KANSL3, KARS1, KASH5, KAT14, KAT2A, KAT2B, KAT5, KAT6A, KAT7, KAT8, KATNA1, KATNAL1, KATNAL2, KATNBL1, KAZALD1, KBTBD4, KBTBD6, KBTBD7, KBTBD8,
KCNA7, KCNB1, KCNC2, KCNG3, KCNH1, KCNH2, KCNH3, KCNH4, KCNH5, KCNH6, KCNIP2, KCNIP3, KCNIP4, KCNJ11, KCNJ13, KCNJ16, KCNJ6, KCNJ9, KCNK5, KCNK6, KCNMA1, KCNN3, KCNN4, KCNQ2, KCNT1,
KCNV2, KCTD1, KCTD10, KCTD11, KCTD13, KCTD14, KCTD15, KCTD19, KCTD2, KCTD20, KCTD3, KCTD5, KCTD7, KCTD9, KDELR1, KDELR2, KDM1A, KDM1B, KDM2A, KDM2B, KDM3A, KDM3B, KDM4A, KDM4C, KDM4D,
KDM5A, KDM5B, KDM5C, KDM5D, KDM7A, KDM8, KDSR, KEAP1, KGD4, KHDC1, KHDC3L, KHDC4, KHDRBS1, KHDRBS3, KHK, KHSRP, KIAA0319L, KIAA0513, KIAA0586, KIAA0753, KIAA0825, KIAA1143, KIAA1191, KIAA1217, KIAA1328,
KIAA1586, KIAA1671, KIAA1958, KIAA2013, KICS2, KIDINS220, KIF13A, KIF14, KIF15, KIF16B, KIF17, KIF18A, KIF18B, KIF1B, KIF1C, KIF20A, KIF20B, KIF21A, KIF22, KIF23, KIF27, KIF2A, KIF2C, KIF3B, KIF3C,
KIF5C, KIF6, KIF9, KIFAP3, KIFBP, KIFC1, KIFC2, KIFC3, KISS1R, KITLG, KIZ, KLB, KLC2, KLC3, KLC4, KLF1, KLF10, KLF11, KLF14, KLF16, KLF3, KLF4, KLF5, KLF6, KLF7,
KLHDC1, KLHDC10, KLHDC2, KLHDC3, KLHDC4, KLHDC8B, KLHDC9, KLHL11, KLHL12, KLHL13, KLHL14, KLHL17, KLHL18, KLHL20, KLHL21, KLHL22, KLHL23, KLHL24, KLHL27, KLHL31, KLHL32, KLHL36, KLHL41, KLHL5, KLHL7,
KLHL8, KLK10, KLK12, KLK15, KLK3, KLK5, KLK8, KLK9, KLLN, KLRB1, KLRG1, KLRG2, KLRK1, KMO, KMT2A, KMT2B, KMT2C, KMT2D, KMT2E, KMT5A, KMT5B, KMT5C, KNL1, KNSTRN, KNTC1,
KPNA1, KPNA2, KPNA3, KPNA5, KPNA6, KPNA7, KPNB1, KPTN, KRABD2, KRABD3, KRABD5, KRAS, KREMEN1, KREMEN2, KRI1, KRR1, KRT13, KRT14, KRT18, KRT19, KRT20, KRT7, KRT79, KRT8, KRTAP10-11,
KRTAP10-6, KRTAP12-3, KRTAP3-1, KRTAP4-1, KRTAP5-1, KRTAP5-11, KRTCAP2, KRTDAP, KSR1, KTN1, KXD1, KYAT1, L1CAM, L2HGDH, L3HYPDH, L3MBTL2, L3MBTL3, LACTB, LACTB2, LAIR1, LAMA1, LAMA4, LAMA5, LAMB1, LAMB2,
LAMB3, LAMB4, LAMC2, LAMC3, LAMP1, LAMP2, LAMTOR2, LAMTOR4, LAMTOR5, LANCL2, LAP3, LAPTM4A, LAPTM4B, LARGE1, LARP1B, LARP4, LARP7, LARS1, LARS2, LAS1L, LASP1, LASP1NB, LATS1, LATS2, LBHD1,
LBP, LBR, LBX2, LCA5, LCA5L, LCAT, LCK, LCLAT1, LCMT1, LCMT2, LCN12, LCN8, LCOR, LCORL, LCP1, LCT, LDAF1, LDAH, LDB1, LDHA, LDHD, LDLR, LDLRAD2, LEF1, LEMD1,
LEMD2, LEMD3, LENG1, LENG8, LEO1, LEPR, LEPROT, LEPROTL1, LETM1, LETM2, LETMD1, LGALS1, LGALS12, LGALS14, LGALS2, LGALS3BP, LGALS4, LGALS8, LGALSL, LGI1, LGMN, LGR4, LGR5, LGR6, LHFPL2,
LHPP, LHX1, LIFR, LIG1, LIG4, LIMA1, LIMCH1, LIMD1, LIMK1, LIMK2, LIMS1, LIMS2, LIN28A, LIN28B, LIN37, LIN52, LIN54, LIN7A, LIN7B, LIN7C, LIN9, LINGO3, LIPC, LIPH, LIPT2,
LITAF, LITAFD, LLGL2, LLPH, LMAN1L, LMAN2, LMBR1, LMBRD1, LMCD1, LMF1, LMLN, LMNA, LMNB1, LMNB2, LMO2, LMO3, LMO4, LMO7, LMO7DN, LMOD3, LMTK2, LMTK3, LNP1, LNPEP, LOC112694756,
LOC400499, LOC730098, LONP1, LONP2, LONRF1, LOXHD1, LOXL1, LOXL2, LOXL3, LPAR2, LPAR6, LPCAT2, LPCAT3, LPCAT4, LPIN1, LPIN2, LPIN3, LPO, LPP, LPXN, LRAT, LRATD2, LRBA, LRCH1, LRCH3,
LRCH4, LRFN4, LRG1, LRGUK, LRIF1, LRIG2, LRIG3, LRMDA, LRP1, LRP11, LRP12, LRP1B, LRP2BP, LRP3, LRP4, LRP6, LRPPRC, LRR1, LRRC1, LRRC14, LRRC17, LRRC19, LRRC20, LRRC23, LRRC24,
LRRC25, LRRC27, LRRC28, LRRC31, LRRC34, LRRC36, LRRC37A, LRRC37A3, LRRC37B, LRRC40, LRRC41, LRRC43, LRRC45, LRRC46, LRRC47, LRRC49, LRRC4C, LRRC52, LRRC56, LRRC57, LRRC58, LRRC59, LRRC61, LRRC63, LRRC69,
LRRC7, LRRC70, LRRC71, LRRC74B, LRRC75B, LRRC8A, LRRC8B, LRRC8D, LRRC8E, LRRFIP2, LRRN1, LRRN3, LRRN4, LRSAM1, LRTOMT, LRWD1, LSG1, LSM1, LSM10, LSM11, LSM12, LSM14A, LSM14B, LSM2, LSM4,
LSM5, LSP1, LSR, LST1, LTA, LTA4H, LTAP1, LTB4R, LTB4R2, LTBP3, LTBP4, LTBR, LTF, LTN1, LTO1, LTV1, LUC7L, LUC7L2, LUC7L3, LURAP1, LUZP1, LXN, LY6G5C, LY6K, LY96,
LYL1, LYPD3, LYPD4, LYPD5, LYPD8, LYPLA2, LYPLAL1, LYRM1, LYRM2, LYRM4, LYRM7, LYRM9, LYSET, LYSMD1, LYSMD3, LYST, LYZ, LZIC, LZTFL1, LZTR1, LZTS1, LZTS3, M6PR, MAB21L3, MACC1,
MACF1, MACO1, MACROD1, MACROH2A1, MAD1L1, MAD2L1BP, MAD2L2, MADCAM1, MAEA, MAEL, MAF, MAF1, MAFA, MAFB, MAFF, MAFG, MAGEB2, MAGED1, MAGEF1, MAGI1, MAGI3, MAGIX, MAGOHB, MAIP1, MAJIN,
MAK16, MALSU1, MAMDC4, MAML1, MAML2, MAML3, MAMSTR, MAN1A1, MAN1B1, MAN2A1, MAN2B1, MAN2C1, MANBA, MANBAL, MANF, MANSC1, MAP1A, MAP1B, MAP1LC3B, MAP1LC3B2, MAP1S, MAP2, MAP2K1, MAP2K2, MAP2K3,
MAP2K4, MAP2K5, MAP2K6, MAP2K7, MAP3K10, MAP3K11, MAP3K12, MAP3K13, MAP3K14, MAP3K15, MAP3K19, MAP3K20, MAP3K3, MAP3K4, MAP3K5, MAP3K6, MAP3K7, MAP3K7CL, MAP3K9, MAP4, MAP4K1, MAP4K3, MAP4K5, MAP6, MAP7,
MAP7D1, MAP7D3, MAPDA, MAPK1, MAPK13, MAPK14, MAPK1IP1L, MAPK3, MAPK6, MAPK7, MAPK8, MAPK8IP2, MAPK8IP3, MAPK9, MAPKAP1, MAPKAPK5, MAPKBP1, MAPRE1, MAPRE3, MAPT, MARCHF10, MARCHF2, MARCHF5, MARCHF6, MARCHF7,
MARCHF8, MARCHF9, MARCKS, MARF1, MARK1, MARK2, MARK3, MARK4, MARS1, MARVELD2, MASP1, MASP2, MAST1, MAST2, MAST3, MAST4, MASTL, MAT1A, MAT2A, MAT2B, MATCAP1, MATCAP2, MATK, MATN3, MATR3,
MAU2, MAVS, MAX, MAZ, MB, MBD2, MBD3, MBD3L1, MBD5, MBD6, MBIP, MBLAC1, MBLAC2, MBNL1, MBNL2, MBNL3, MBOAT1, MBOAT2, MBOAT7, MBTD1, MBTPS1, MBTPS2, MC1R, MCAT, MCC,
MCCC1, MCCC2, MCCD1, MCEE, MCF2, MCF2L2, MCFD2, MCHR1, MCIDAS, MCL1, MCM10, MCM2, MCM3, MCM3AP, MCM4, MCM5, MCM6, MCM7, MCM8, MCM9, MCMBP, MCOLN1, MCOLN2, MCPH1, MCRIP1,
MCRIP2, MCRS1, MCTS1, MCU, MCUB, MDC1, MDGA1, MDH1, MDH1B, MDH2, MDK, MDM2, MDM4, MDN1, MDP1, ME2, MEA1, MEAF6, MEAK7, MECOM, MECP2, MECR, MED1, MED10, MED11,
MED12L, MED13, MED13L, MED14, MED15, MED16, MED17, MED18, MED19, MED20, MED21, MED22, MED23, MED24, MED27, MED28, MED29, MED30, MED31, MED4, MED6, MED7, MED9, MEF2B, MEF2C,
MEF2D, MEFV, MEGF11, MEGF8, MEGF9, MEIG1, MEIOB, MEIOSIN, MEIS1, MEIS2, MELTF, MEMO1, MEOX1, MEPCE, MEPE, MERTK, MESD, MEST, MET, METAP1, METAP1D, METAP2, METTL13, METTL15, METTL16,
METTL18, METTL21A, METTL22, METTL23, METTL25, METTL25B, METTL26, METTL2B, METTL3, METTL4, METTL5, METTL6, METTL8, METTL9, MEX3A, MEX3B, MEX3D, MFAP1, MFAP3, MFAP3L, MFAP5, MFF, MFGE8, MFN1, MFN2,
MFSD11, MFSD12, MFSD2A, MFSD2B, MFSD6, MFSD8, MGA, MGAT2, MGAT4B, MGAT5, MGAT5B, MGME1, MGRN1, MGST2, MGST3, MIA2, MIA3, MIB1, MIB2, MICAL1, MICAL2, MICALL2, MICB, MICOS10, MICOS10-NBL1,
MICOS13, MICU1, MICU2, MID1IP1, MIDEAS, MIDN, MIEF1, MIEF2, MIEN1, MIER3, MIF4GD, MIGA1, MIGA2, MIIP, MIMS1, MIMS2, MINDY1, MINDY2, MINDY4, MIOS, MIOX, MIPEP, MIPOL1, MIR1915HG, MIS18A,
MIS18BP1, MISFA, MISO1, MISP, MISP3, MITD1, MIX23, MIXL1, MKI67, MKKS, MKLN1, MKNK2, MKRN1, MKRN2, MKRN3, MKS1, MLC1, MLEC, MLF1, MLH1, MLH3, MLIP, MLKL, MLLT1, MLLT10,
MLLT11, MLLT6, MLST8, MLX, MLXIP, MLXIPL, MMACHC, MMADHC, MMD, MME, MMP11, MMP15, MMP24, MMP24OS, MMP7, MMS19, MMS22L, MMUT, MNAT1, MND1, MNT, MNX1, MOB1A, MOB1B, MOB3A,
MOCS3, MOGAT3, MOGS, MOK, MON1A, MORC2, MORC3, MORF4L1, MORF4L2, MORN1, MORN2, MORN4, MOSMO, MOSPD2, MOSPD3, MOV10, MOV10L1, MPC2, MPDZ, MPG, MPHOSPH10, MPHOSPH6, MPHOSPH8, MPHOSPH9, MPI,
MPIG6B, MPLKIP, MPND, MPP1, MPP2, MPP3, MPP4, MPP7, MPPE1, MPRIP, MPV17, MPV17L2, MPZ, MPZL1, MPZL2, MRAS, MRC1, MREG, MRFAP1, MRFAP1L1, MRGBP, MRM1, MRM3, MRNIP, MROH1,
MROH7, MROH8, MRPL1, MRPL10, MRPL12, MRPL15, MRPL16, MRPL17, MRPL18, MRPL19, MRPL2, MRPL20, MRPL21, MRPL22, MRPL24, MRPL27, MRPL28, MRPL3, MRPL30, MRPL32, MRPL33, MRPL34, MRPL35, MRPL36, MRPL37,
MRPL38, MRPL39, MRPL4, MRPL40, MRPL41, MRPL42, MRPL44, MRPL45, MRPL46, MRPL47, MRPL48, MRPL49, MRPL50, MRPL51, MRPL52, MRPL53, MRPL54, MRPL55, MRPL57, MRPL58, MRPL9, MRPS10, MRPS11, MRPS12, MRPS14,
MRPS15, MRPS16, MRPS17, MRPS18B, MRPS18C, MRPS2, MRPS22, MRPS23, MRPS25, MRPS26, MRPS31, MRPS33, MRPS34, MRPS7, MRS2, MRTFA, MRTFB, MRTO4, MS4A10, MSANTD3, MSANTD4, MSH2, MSH4, MSH5, MSH6,
MSI2, MSL1, MSL2, MSL3, MSMP, MSRA, MSRB1, MSRB2, MST1R, MSX2, MT-ND4, MT-ND4L, MT1E, MT1F, MT1HL1, MTA3, MTAP, MTBP, MTCH1, MTCH2, MTCL1, MTCL2, MTDH, MTERF1, MTERF4,
MTF2, MTFMT, MTFP1, MTFR2, MTG1, MTG2, MTHFD1L, MTHFD2, MTHFS, MTHFSD, MTIF2, MTIF3, MTMR1, MTMR11, MTMR12, MTMR14, MTMR3, MTMR4, MTMR7, MTMR9, MTNAP1, MTO1, MTOR, MTPAP, MTPN,
MTR, MTRES1, MTREX, MTRF1, MTRFR, MTRR, MTTP, MTUS1, MTUS2, MTX1, MUC1, MUC13, MUC19, MUC20, MUL1, MUTYH, MVB12A, MVD, MVK, MVP, MXD3, MXD4, MXI1, MXRA7, MXRA8,
MYADM, MYB, MYBL1, MYBL2, MYC, MYCBP2, MYCBPAP, MYCL, MYDGF, MYG1, MYH10, MYH11, MYH14, MYH9, MYL11, MYL12A, MYL12B, MYL4, MYL6, MYL6B, MYL9, MYLIP, MYMX, MYNN, MYO10,
MYO15B, MYO16, MYO18A, MYO18B, MYO19, MYO1A, MYO1B, MYO1C, MYO1D, MYO1E, MYO1F, MYO1H, MYO3B, MYO5A, MYO9A, MYO9B, MYOM2, MYOM3, MYORG, MYOT, MYOZ3, MYRFL, MYSM1, MZF1, MZT2A,
MZT2B, N4BP1, N4BP2, N4BP2L2, N4BP3, NAA10, NAA15, NAA16, NAA20, NAA25, NAA35, NAA38, NAA40, NAA50, NAA60, NAALAD2, NAB1, NAB2, NABP1, NACA, NACC1, NADK2, NADSYN1, NAE1, NAF1,
NAGA, NAGK, NAGLU, NAGPA, NAGS, NAIF1, NALF1, NANOGP8, NANOS3, NANS, NAP1L1, NAP1L3, NAP1L4, NAPA, NAPEPLD, NAPG, NARF, NARS1, NARS2, NASP, NAT1, NAT10, NAT16, NAT9, NAV1,
NAV2, NAV3, NAXD, NBAS, NBDY, NBEAL1, NBEAL2, NBL1, NBPF1, NBR1, NCALD, NCAM1, NCAPD3, NCAPG, NCAPG2, NCAPH, NCBP1, NCBP2, NCBP2AS2, NCBP3, NCDN, NCEH1, NCK1, NCKAP1, NCKAP1L,
NCKAP5, NCKIPSD, NCLN, NCOA1, NCOA3, NCOA4, NCOA5, NCOA6, NCOA7, NCOR1, NCOR2, NCR3, NCR3LG1, NDC1, NDC80, NDE1, NDOR1, NDRG2, NDRG4, NDST1, NDST2, NDUFA10, NDUFA11, NDUFA12, NDUFA3,
NDUFA6, NDUFA7, NDUFAB1, NDUFAF1, NDUFAF3, NDUFAF4, NDUFAF5, NDUFAF6, NDUFB1, NDUFB10, NDUFB11, NDUFB2, NDUFB3, NDUFB4, NDUFB5, NDUFB6, NDUFB7, NDUFB9, NDUFC2, NDUFC2-KCTD14, NDUFS1, NDUFS2, NDUFS3, NDUFS4, NDUFS5,
NDUFS6, NDUFS7, NDUFS8, NDUFV1, NDUFV2, NDUFV3, NEBL, NECAB3, NECAP2, NECTIN2, NECTIN3, NEDD4L, NEDD8, NEDD8-MDP1, NEDD9, NEGR1, NEIL1, NEIL2, NEK11, NEK2, NEK3, NEK4, NEK5, NEK7, NELFA,
NELFB, NELFCD, NELFE, NELL2, NEMF, NEMP1, NEMP2, NENF, NET1, NEU1, NEU3, NEURL2, NEURL3, NEURL4, NEUROD2, NEUROD6, NEXN, NF1, NF2, NFASC, NFAT5, NFATC1, NFATC2IP, NFATC3, NFATC4,
NFE2, NFE2L1, NFE2L2, NFIA, NFIB, NFIC, NFIL3, NFIX, NFKB2, NFKBIA, NFKBIB, NFKBID, NFKBIL1, NFKBIZ, NFRKB, NFS1, NFU1, NFX1, NFXL1, NFYA, NFYC, NGDN, NGEF, NGRN, NHEJ1,
NHERF1, NHERF2, NHERF4, NHLRC1, NHLRC2, NHLRC3, NHP2, NHSL1, NHSL2, NHSL3, NIBAN1, NICN1, NID1, NIF3L1, NIFK, NIM1K, NIN, NINJ1, NINJ2, NINL, NIP7, NIPA1, NIPA2, NIPAL1, NIPAL2,
NIPAL3, NIPAL4, NIPBL, NIPSNAP1, NIPSNAP2, NISCH, NIT1, NKAIN1, NKAIN2, NKAIN4, NKAP, NKAPD1, NKD1, NKIRAS2, NKRF, NKTR, NKX2-5, NKX6-3, NLE1, NLGN1, NLGN2, NLK, NLN, NLRC5, NLRP1,
NLRP12, NLRP2, NLRP3, NMB, NME1, NME2, NME3, NME4, NME5, NME6, NME9, NMI, NMNAT1, NMRK1, NMT1, NMT2, NMU, NMUR1, NNAT, NNMT, NOA1, NOAZFP, NOB1, NOC2L, NOC3L,
NOC4L, NOCT, NOL10, NOL11, NOL12, NOL3, NOL7, NOL8, NOL9, NOLC1, NOM1, NOMO1, NOMO2, NOMO3, NONO, NOP10, NOP14, NOP16, NOP2, NOP53, NOP56, NOP58, NOP9, NOPCHAP1, NOS1,
NOS1AP, NOS2, NOS3, NOSIP, NOSTRIN, NOTCH1, NOTCH4, NOTO, NOVA1, NOXA1, NOXO1, NPAS1, NPAS2, NPAT, NPB, NPC1, NPC1L1, NPDC1, NPEPL1, NPEPPS, NPFF, NPHP3, NPHS1, NPIPB2, NPL,
NPLOC4, NPM2, NPPB, NPR1, NPR2, NPR3, NPRL2, NPRL3, NPTN, NPW, NQO1, NQO2, NR0B2, NR1D2, NR1H2, NR1H3, NR1I2, NR1I3, NR2C1, NR2C2, NR2C2AP, NR2F1, NR2F2, NR2F6, NR3C2,
NR4A1, NR4A2, NR4A3, NR5A1, NR6A1, NRARP, NRAS, NRBF2, NRBP1, NRDC, NRDE2, NREP, NRF1, NRG4, NRL, NRM, NRN1L, NRP1, NRP2, NRSN2, NRTN, NRXN1, NSA2, NSD1, NSD2,
NSD3, NSG2, NSL1, NSMAF, NSMCE3, NSMCE4A, NSMF, NSRP1, NSUN2, NSUN3, NSUN4, NSUN5, NSUN6, NT5C, NT5C2, NT5C3A, NT5C3B, NT5DC3, NT5DC4, NT5M, NTAN1, NTAQ1, NTHL1, NTM, NTMT1,
NTNG1, NTPCR, NTRK1, NTRK3, NUAK1, NUB1, NUBP1, NUBPL, NUCB1, NUCB2, NUCKS1, NUCLEOLIN, NUDC, NUDCD2, NUDCD3, NUDT17, NUDT18, NUDT19, NUDT3, NUDT4, NUDT4B, NUDT5, NUDT6, NUDT7, NUDT8,
NUDT9, NUF2, NUFIP2, NUGGC, NUMA1, NUMB, NUP107, NUP133, NUP153, NUP155, NUP160, NUP188, NUP205, NUP210, NUP214, NUP37, NUP42, NUP43, NUP50, NUP54, NUP62, NUP85, NUP88, NUP93, NUP98,
NUPR1, NUS1, NUSAP1, NUTF2, NUTM1, NVL, NWD1, NXN, NXNL1, NXT1, NYAP1, OAF, OASL, OAT, OAZ1, OAZ2, OBI1, OBSCN, OBSCN-AS1, OBSL1, OCC1, OCEL1, OCIAD2, OCLN, OCM,
OCRL, ODAD1, ODAD2, ODAD4, ODC1, ODF2, ODF2L, ODF4, ODR4, OFCC1, OGA, OGDH, OGFOD1, OGFOD3, OGT, OIP5, OLA1, OLAH, OLFM1, OLFML2A, OLFML3, OLR1, OMA1, OMP, ONECUT2,
OOEP, OPA1, OPLAH, OPN1SW, OPTN, OR11A1, OR1E2, OR1I1, OR2A4, OR2A7, OR2AE1, OR2B2, OR2C1, OR2F1, OR2H1, OR2H2, OR4C5, OR4X2, OR51A7, OR51D1, OR51I2, OR52A5, OR5BS1, OR5M8, OR6C75,
OR6M1, OR7G1, OR8S1, ORAI1, ORAI2, ORC1, ORC2, ORC3, ORC4, ORC5, ORC6, ORMDL1, ORMDL3, OSBP, OSBP2, OSBPL10, OSBPL11, OSBPL1A, OSBPL2, OSBPL5, OSBPL6, OSBPL7, OSBPL8, OSBPL9, OSCAR,
OSCP1, OSER1, OSGEP, OSGEPL1, OSGIN1, OSMR, OSTC, OSTF1, OSTM1, OTOGL, OTOP2, OTUD3, OTUD4, OTUD5, OTUD7B, OTULIN, OTULINL, OVCA2, OXGR1, OXLD1, OXNAD1, OXSR1, OXT, OXTR, P2RX3,
P2RX4, P2RX6, P3H1, P3H2, P3H3, P3H4, P4HA1, P4HA2, P4HB, P4HTM, PA2G4, PAAF1, PAAT, PABIR2, PABIR3, PABPC1, PABPC1L, PABPC4, PABPN1, PABPN1L, PACC1, PACS1, PACSIN2, PADI3, PAF1,
PAFAH1B1, PAFAH1B2, PAFAH1B3, PAFAH2, PAGR1, PAICS, PAIP2B, PAK1IP1, PAK3, PAK4, PAK6, PALB2, PALLD, PALM, PALS1, PALS2, PAM, PAM16, PAN2, PAN3, PANK1, PANK2, PANK3, PAPLN, PAPOLA,
PAPOLG, PAPPA, PAPSS1, PAQR5, PAQR7, PARD6A, PARD6B, PARK7, PARL, PARN, PARP1, PARP16, PARP2, PARP3, PARP4, PARPBP, PARS2, PASK, PATJ, PATL1, PATL2, PATZ1, PAWR, PAX5, PAX9,
PAXBP1, PAXIP1, PBK, PBRM1, PBX1, PBX2, PBX4, PC, PCBD2, PCBP1, PCBP2, PCBP3, PCBP4, PCCA, PCCB, PCDH17, PCDH9, PCDHB12, PCDHB14, PCDHB15, PCDHB2, PCDHGA1, PCDHGA12, PCDHGA7, PCDHGB1,
PCDHGB7, PCED1A, PCED1B, PCF11, PCGF2, PCGF3, PCGF6, PCID2, PCIF1, PCK1, PCK2, PCLAF, PCM1, PCMT1, PCMTD1, PCMTD2, PCNA, PCNP, PCNT, PCNX1, PCNX2, PCNX3, PCNX4, PCOLCE, PCP4,
PCSK1, PCSK4, PCSK7, PCSK9, PCTP, PCYOX1, PCYT1A, PCYT1B, PCYT2, PDAP1, PDCD10, PDCD11, PDCD2, PDCD2L, PDCD4, PDCD5, PDCD6, PDCD6IP, PDCD7, PDCL2, PDCL3, PDE10A, PDE11A, PDE1B, PDE3A,
PDE3B, PDE4A, PDE4B, PDE4C, PDE4D, PDE6D, PDE6G, PDE7A, PDE8A, PDE8B, PDF, PDGFB, PDGFC, PDGFRA, PDHA1, PDHX, PDIA3, PDIA4, PDIA6, PDK2, PDLIM1, PDLIM2, PDLIM3, PDLIM5, PDLIM7,
PDP2, PDPK1, PDRG1, PDS5A, PDS5B, PDSS1, PDSS2, PDXK, PDXP, PDZD2, PDZD8, PDZD9, PDZK1, PDZK1IP1, PDZRN3, PEAK1, PEAK3, PEAR1, PEBP1, PEDS1, PEDS1-UBE2V1, PEF1, PEG10, PEG3, PELI1,
PELP1, PEMT, PER1, PER2, PER3, PERCC1, PERP, PET117, PEX1, PEX10, PEX11B, PEX11G, PEX13, PEX14, PEX2, PEX26, PEX3, PEX39, PEX5, PEX6, PF4, PFAS, PFDN1, PFDN4, PFDN5,
PFKFB1, PFKFB2, PFKFB3, PFKFB4, PFKM, PFKP, PGAM1, PGAM5, PGAP1, PGAP2, PGAP3, PGAP6, PGBD1, PGBD3, PGBD4, PGBD5, PGC, PGCKA1, PGD, PGF, PGGHG, PGK1, PGLS, PGM2L1, PGP,
PGPEP1, PGR, PGRMC2, PGS1, PHACTR2, PHACTR3, PHACTR4, PHAF1, PHAX, PHB1, PHB2, PHC1, PHC2, PHEX, PHF1, PHF10, PHF12, PHF13, PHF19, PHF2, PHF20, PHF21A, PHF23, PHF3, PHF5A,
PHF7, PHF8, PHIP, PHKA1, PHKA2, PHKB, PHKG1, PHKG2, PHLDA1, PHLDA2, PHLDB1, PHLDB3, PHLPP1, PHLPP2, PHOSPHO1, PHOSPHO2, PHRF1, PHTF1, PHTF2, PHYH, PHYHD1, PHYKPL, PI15, PI4K2A, PI4KA,
PIAS2, PIAS4, PIDD1, PIERCE2, PIEZO1, PIF1, PIGB, PIGBOS1, PIGC, PIGG, PIGH, PIGL, PIGO, PIGQ, PIGS, PIGT, PIGU, PIGV, PIGZ, PIH1D1, PIH1D2, PIK3AP1, PIK3C2A, PIK3C2B, PIK3C2G,
PIK3C3, PIK3CA, PIK3CB, PIK3CG, PIK3IP1, PIK3R1, PIK3R2, PIK3R3, PIK3R4, PIKFYVE, PIM1, PIM3, PIN1, PINK1, PINLYP, PINX1, PIP4K2B, PIP4K2C, PIP4P1, PIP5K1A, PIP5KL1, PIPOX, PISD, PITHD1, PITPNA,
PITPNC1, PITPNM1, PITRM1, PITX1, PIWIL3, PIWIL4, PJA2, PJVK, PKD1L2, PKD1L3, PKD2, PKIA, PKIB, PKIG, PKLR, PKM, PKMYT1, PKN1, PKN2, PKN3, PKNOX1, PKP2, PLA2G15, PLA2G1B, PLA2G4A,
PLA2G4C, PLA2G6, PLAA, PLAAT2, PLAC8, PLAC9, PLAGL1, PLAGL2, PLAT, PLAU, PLAUR, PLBD2, PLCB1, PLCD3, PLCD4, PLCE1, PLCG1, PLCG2, PLCH1, PLCL2, PLCXD1, PLCXD2, PLD1, PLD3, PLD6,
PLEC, PLEKHA1, PLEKHA3, PLEKHA5, PLEKHA8, PLEKHB2, PLEKHF1, PLEKHF2, PLEKHG1, PLEKHG2, PLEKHG5, PLEKHG6, PLEKHH1, PLEKHH2, PLEKHH3, PLEKHJ1, PLEKHM1, PLEKHM3, PLEKHO1, PLEKHS1, PLIN3, PLK1, PLK2, PLK3, PLLP,
PLOD1, PLOD3, PLPBP, PLPP3, PLPP5, PLPP6, PLPPR1, PLPPR2, PLPPR3, PLRG1, PLS1, PLS3, PLSCR4, PLVAP, PLXDC1, PLXNA4, PLXNB1, PLXNB2, PLXNC1, PMEL, PMM1, PMPCA, PMPCB, PMS2, PMVK,
PNISR, PNKD, PNKP, PNLDC1, PNLIPRP1, PNMA2, PNMA6E, PNN, PNO1, PNPLA1, PNPLA4, PNPLA7, PNPLA8, PNPT1, PNRC1, PNRC2, POC1A, POC1B, POC1B-GALNT4, POC5, PODXL, POFUT1, POFUT2, POFUT3, POGLUT1,
POGLUT2, POGZ, POLA1, POLB, POLD3, POLD4, POLDIP2, POLDIP3, POLE, POLE2, POLE3, POLG, POLG2, POLH, POLI, POLM, POLN, POLQ, POLR1A, POLR1B, POLR1D, POLR1E, POLR1F, POLR1G, POLR2A,
POLR2D, POLR2E, POLR2F, POLR2G, POLR2L, POLR2M, POLR3A, POLR3B, POLR3C, POLR3D, POLR3E, POLR3G, POLR3GL, POLR3H, POLR3K, POLRMT, POM121L2, POMGNT2, POMK, POMP, POMT1, POMT2, PON2, PON3, POP1,
POP7, POPDC3, POR, POT1, POU2AF1, POU2F3, POU3F3, POU6F1, POU6F2, PPA2, PPAN, PPARA, PPARD, PPARGC1A, PPAT, PPCDC, PPEF1, PPEF2, PPFIA1, PPFIA2, PPFIA3, PPFIBP1, PPFIBP2, PPHLN1, PPIA,
PPIB, PPID, PPIF, PPIG, PPIH, PPIL2, PPIL3, PPIL4, PPIP5K2, PPL, PPM1B, PPM1D, PPM1E, PPM1F, PPM1G, PPM1H, PPM1L, PPME1, PPOX, PPP1CC, PPP1R11, PPP1R12A, PPP1R12B, PPP1R12C, PPP1R13L,
PPP1R14A, PPP1R14D, PPP1R15A, PPP1R15B, PPP1R16A, PPP1R16B, PPP1R21, PPP1R26, PPP1R2C, PPP1R35, PPP1R3D, PPP1R3E, PPP1R3G, PPP1R8, PPP1R9A, PPP1R9B, PPP2CA, PPP2CB, PPP2R1A, PPP2R2A, PPP2R2D, PPP2R3B, PPP2R3C, PPP2R5A, PPP2R5C,
PPP2R5D, PPP2R5E, PPP3CB, PPP4C, PPP4R1, PPP4R3A, PPP5C, PPP5D1P, PPP6C, PPP6R1, PPP6R2, PPP6R3, PPRC1, PPT1, PPT2, PPWD1, PPY, PQBP1, PRADC1, PRAM1, PRAME, PRAP1, PRC1, PRCC, PRCD,
PRDM1, PRDM10, PRDM11, PRDM15, PRDM16, PRDM2, PRDM4, PRDM5, PRDX1, PRDX2, PRDX5, PRDX6, PREB, PRELID1, PRELID2, PRELID3A, PREP, PREPL, PREX1, PRG3, PRICKLE1, PRICKLE2, PRICKLE3, PRICKLE4, PRIM1,
PRIMPOL, PRKAA1, PRKAA2, PRKAB1, PRKAB2, PRKACA, PRKAG1, PRKAG2, PRKAR1A, PRKAR2A, PRKAR2B, PRKCE, PRKCG, PRKCH, PRKCI, PRKCQ, PRKCSH, PRKCZ, PRKD3, PRKDC, PRKG1, PRKN, PRKRA, PRKRIP1, PRM3,
PRMT1, PRMT2, PRMT2IP, PRMT3, PRMT5, PRMT6, PRMT7, PRMT9, PRND, PRNP, PRNT, PROCA1, PRODH2, PROKR1, PROM2, PRORP, PROS1, PROSER1, PROSER3, PROX1, PRP4K, PRPF18, PRPF3, PRPF31, PRPF38A,
PRPF39, PRPF4, PRPF40A, PRPF40B, PRPF6, PRPF8, PRPH2, PRPSAP1, PRR11, PRR12, PRR13, PRR14, PRR14L, PRR15, PRR16, PRR19, PRR27, PRR3, PRR5, PRR5L, PRR7, PRRC2A, PRRC2B, PRRC2C, PRRG1,
PRRG2, PRRT1, PRRT1B, PRRT2, PRRT3, PRRX1, PRSS27, PRSS33, PRSS38, PRSS41, PRSS48, PRSS53, PRTG, PRTN3, PRUNE1, PRUNE2, PRXL2A, PSAP, PSAT1, PSCA, PSD, PSD3, PSEN1, PSEN2, PSENEN,
PSG1, PSG11, PSG3, PSG4, PSG6, PSIP1, PSMA1, PSMA2, PSMA3, PSMA4, PSMA5, PSMA6, PSMB1, PSMB10, PSMB2, PSMB3, PSMB4, PSMB5, PSMB6, PSMB7, PSMB9, PSMC1, PSMC3, PSMC3IP, PSMC4,
PSMC5, PSMC6, PSMD1, PSMD11, PSMD12, PSMD14, PSMD2, PSMD3, PSMD4, PSMD5, PSMD6, PSMD7, PSMD8, PSMD9, PSME2, PSME3, PSME3IP1, PSME4, PSMF1, PSMG1, PSMG3, PSMG4, PSPC1, PSPH, PSRC1,
PSTK, PTAR1, PTBP1, PTBP3, PTCD1, PTCD2, PTCD3, PTCH1, PTCH2, PTDSS2, PTEN, PTER, PTGER1, PTGER4, PTGES2, PTGES3, PTGES3L, PTGR1, PTGR2, PTGR3, PTGS2, PTHLH, PTK2, PTK2B, PTK6,
PTK7, PTMA, PTOV1, PTP4A1, PTP4A2, PTPA, PTPN1, PTPN11, PTPN12, PTPN18, PTPN2, PTPN21, PTPN22, PTPN23, PTPN3, PTPN4, PTPN6, PTPN7, PTPN9, PTPRA, PTPRF, PTPRG, PTPRH, PTPRK, PTPRM,
PTPRQ, PTPRR, PTPRS, PTPRZ1, PTRH1, PTRH2, PTRHD1, PTS, PTTG1, PUDP, PUM1, PUM2, PUM3, PURB, PURG, PUS1, PUS10, PUS3, PUS7, PUS7L, PUSL1, PWP1, PWWP3A, PXDC1, PXDN,
PXK, PXMP2, PXMP4, PXN, PXT1, PXYLP1, PYCR1, PYCR2, PYCR3, PYDC1, PYGB, PYGL, PYGM, PYGO2, PYM1, PYURF, QARS1, QDPR, QKI, QPCTL, QPRT, QRICH1, QRSL1, QSER1, QSOX2,
QTGAL, QTMAN, QTRT1, QTRT2, R3HCC1, R3HCC1L, R3HDM1, R3HDM2, R3HDM4, RAB10, RAB11A, RAB11B, RAB11FIP1, RAB11FIP2, RAB11FIP3, RAB11FIP5, RAB12, RAB13, RAB18, RAB19, RAB1A, RAB20, RAB21, RAB22A, RAB23,
RAB25, RAB26, RAB27A, RAB27B, RAB28, RAB29, RAB2A, RAB2B, RAB30, RAB31, RAB32, RAB33B, RAB34, RAB35, RAB36, RAB37, RAB39A, RAB3A, RAB3GAP1, RAB3IL1, RAB40A, RAB40B, RAB40C, RAB4A, RAB4B,
RAB5A, RAB5B, RAB5C, RAB5IF, RAB6A, RAB7A, RAB8A, RABAC1, RABEP1, RABEP2, RABEPK, RABGAP1, RABGAP1L, RABGEF1, RABGGTA, RABGGTB, RABL6, RAC1, RAC3, RACGAP1, RACK1, RAD1, RAD17, RAD23A, RAD23B,
RAD50, RAD51, RAD51AP1, RAD51B, RAD51C, RAD52, RAD54L, RAD9A, RAD9B, RADIL, RAF1, RAG1, RAG2, RAI1, RAI14, RALA, RALB, RALGAPA1, RALGAPA2, RALGAPB, RALGDS, RALGPS2, RALY, RALYL, RAMAC

Transcription factor: ZNF384 (zinc finger protein 384)
